# very long-chain fatty acid beta-oxidation

Organism: Bos taurus
Source: Gene Ontology annotations
Aspect: biological process
Evidence codes: ISS sequence or structural similarity

A fatty acid beta-oxidation pathway acting on a very long-chain fatty acid. A very long-chain fatty acid has an aliphatic tail containing more than 22 carbons. The partway stars with the conversion of an acyl-CoA to a trans-2-enoyl-CoA, catalyzed by acyl-CoA oxidase; the electrons removed by oxidation pass directly to oxygen and produce hydrogen peroxide, which is cleaved by peroxisomal catalases. Fatty acid beta-oxidation begins with the addition of coenzyme A to a fatty acid, and ends when only two or three carbons remain (as acetyl-CoA or propionyl-CoA respectively).

Genes annotated directly (1):
- ACOX1 (acyl-CoA oxidase 1): involved in, ISS

Identifier: GO:0140493
Parent terms: is a very long-chain fatty acid catabolic process
